# abdominal 4 dorsal bipolar neuron dbp

Organism: Drosophila melanogaster
Source: FlyBase phenotype annotations (phenotypic class, or the anatomical structure affected)

Any abdominal dorsal bipolar neuron dbp (FBbt:00002442) that has its soma located in some larval abdominal segment 4 (FBbt:00001751).

Genes whose perturbation gives this phenotype (1):
- spdo (sanpodo): spdo<K433> PMID:9550717; spdo<G104> PMID:9550717

Identifier: FBbt:00002446
Parent terms: is a larval abdominal 4 neuron; is a abdominal dorsal bipolar neuron dbp
